miR-192-5p/215-5p (seed UGACCUA)
Homo sapiens, TargetScanHuman 8.0

Members: hsa-miR-192-5p CUGACCUAUGAAUUGACAGCC; hsa-miR-215-5p AUGACCUAUGAAUUGACAGAC

Method: default predictions from seed matches in 3' UTRs; a lower score predicts stronger repression

Cumulative weighted context++ score -0.4 or lower (18):
MFAP3, MIPOL1, NIPAL1, PKP4, YY1, GPR22, CCNT2, H3-3B, NKX2-5, BLCAP, ADGRG6, NKAIN2, TOR1AIP1, TYMS, SOAT1, EREG, LPAR4, FAM229B

Score from -0.4 to -0.2 (82):
AL354993.1, ALCAM, ALKBH8, ALX1, ARHGAP19, ARHGEF39, ARL4C, ASB6, ASXL2, BHLHE22, C4orf46, CCDC152, CTH, CTNNBIP1, DBT, DCK, DDX49, DDX50, DLG5, DNAJC19, EIF1, ELOA, EMC7, FABP3, FAM167A,
FOXN1, FRMD4B, GABPB2, GDF11, GLP1R, GMEB1, HIGD1A, IER5, KCNA7, KCNJ6, KCNK1, KPNA4, KPNA6, KRABD2, LDB3, LINC01554, MSN, MYLK, NIPBL, OLIG3, PCDH17, PCNP, PDHB, PDP1, PLXNB2,
PPP1R1C, PRKAR1A, PRPF31, PTPRT, RAB2A, RAD51L3-RFFL, RAD54B, RB1, RFFL, RFX6, SERINC4, SH3RF3, SLC23A3, SLC39A6, SLC9B2, SRSF6, SYT6, TDG, TMTC3, TRIM44, TRPM7, UBE2QL1, USP1, WDR44, WNK1,
WSCD2, XIAP, ZBTB34, ZC3HAV1, ZEB2, ZNF536, ZPBP2

Score weaker than -0.2, or not scored (118):
WDR7 SNX33 RUNX1T1 EIF5A2 CENPP TYRP1 ATG7 RICTOR AP5M1 KCNK3 FNDC3B KIF1B SRGAP3 ATP6V1C2 SCARF1 MTCL3 LMTK2 SCN1A RAB32 KLHL15 FRK AMER1 ELP4 ANKRD44 TRERF1
RAP1GAP2 DKFZP779L1853 FAXC DYNLT5 DNMT3A DPP10 CDON NR6A1 PARP8 ABHD2 LIMS1 PTCHD1 SRPX2 NAA50 DICER1 CREB5 TOR1A PHTF2 ENC1 VPS53 SLC11A2 ACVR2B CXCR5 ZNF366 SLC25A11
ALG6 DYRK3 AC068987.1 WWC2 PAPLN ANAPC16 ARFGEF1 CTCF SMC5 SLC5A3 CLVS2 RUNX1 CHD7 GAPVD1 CACNA1I CLSTN1 ACTBL2 TAOK1 IGDCC3 CCDC171 RPAP2 AP3M2 PRKACB ACVR2A PLEKHO1
ZBTB20 GALNTL6 ZFP36L1 PRKG1 NDUFB9 CPEB4 CBL B4GALT2 ZNF280C PPP1R3D MYO9A ENY2 OSBPL10 IL6ST UBE2V2 CEP43 XPO4 INTS8 DST B3GALNT2 NFAT5 FTO ARHGAP36 DCC DIAPH1
DNAH17-AS1 DIAPH2 ATG2A CDC6 MAPK1 MCTS1 COL5A1 TSHZ2 NCOA3 MTMR4 S1PR1 APTX MMP16 PCK2 LRIG2 ZFHX3 GRIN2B RNF217
